# MP_ABNORMAL_CRANIAL_CARTILAGE_DEVELOPMENT

Organism: Mus musculus
Source: MSigDB 2026.2.Mm, Mammalian Phenotype Ontology

anomaly in the formation of any cartilage element that is part of the cranial skeleton

Members (8):
Fgfr3 Pfas Memo1 Tmem107 Csgalnact1 Fgfr2 Trps1 Arl6

Exact source: MP:0030467
